Organism: Rattus norvegicus
Source: Gene Ontology annotations
Aspect: cellular component
Evidence codes: IBA biological aspect of ancestor; IDA direct assay; IEA electronic annotation; ISO sequence orthology; ISS sequence or structural similarity

Genes annotated directly (3):
- Pafah1b1 (platelet-activating factor acetylhydrolase 1b, regulatory subunit 1): part of, IDA PMID:9660828; ISS; ISO
- Pafah1b2 (platelet-activating factor acetylhydrolase 1b, catalytic subunit 2): part of, IDA PMID:9660828; ISS; IBA; IEA; 1 more
- Pafah1b3 (platelet-activating factor acetylhydrolase 1b, catalytic subunit 3): part of, IDA PMID:9660828; ISS; IBA; IEA

GO term: 1-alkyl-2-acetylglycerophosphocholine esterase complex
An enzyme complex composed of two catalytic alpha subunits, which form a catalytic dimer, and a non-catalytic, regulatory beta subunit; the catalytic dimer may be an alpha1/alpha1 or alpha2/alpha2 homodimer, or an alpha1/alpha2 heterodimer. Modulates the action of platelet-activating factor (PAF).
Identifier: GO:0008247
Synonyms: 2-acetyl-1-alkylglycerophosphocholine esterase complex; platelet-activating factor acetylhydrolase complex
Parent terms: is a catalytic complex
